GO term: gap junction assembly
Species: Drosophila melanogaster
Database: Gene Ontology annotations
Description: Assembly of gap junctions, which are found in most animal tissues, and serve as direct connections between the cytoplasms of adjacent cells. They provide open channels through the plasma membrane, allowing ions and small molecules (less than approximately a thousand daltons) to diffuse freely between neighboring cells, but preventing the passage of proteins and nucleic acids.
Identifier: GO:0016264
Parent terms: is a cell-cell junction assembly
Aspect: biological process
Evidence codes: IMP mutant phenotype

Genes annotated directly (1):
- shakB (shaking B): involved in, IMP PMID:9428764
